# somato-dendritic dopamine secretion

Organism: Bos taurus
Source: Gene Ontology annotations
Aspect: biological process
Evidence codes: ISS sequence or structural similarity

The regulated release of dopamine from the somatodendritic compartment (cell body or dendrites) of a neuron.

Genes annotated directly (1):
- SLC18A2 (solute carrier family 18 member A2): involved in, ISS

Identifier: GO:0099123
Synonyms: somatodendritic dopamine release; STD DA release; STD dopamine release
Parent terms: is a dopamine secretion; is a establishment of localization in cell
